Kinase: IRAK3 (interleukin 1 receptor associated kinase 3)
Species: Homo sapiens
Database: KEA3, mentha library
Content: binding partners from mentha

Interacting proteins (21):
ADH1B, ATP6V0B, CD14, CDCA5, COPB1, ECM1, FOLR1, HOXB7, HSP90AA1, HSP90AB1, IRAK1, IRAK2, IRAK3, IRAK4, LDB1, MYD88, NONO, NSA2, NTRK3, STAT3, TRAF6
